regulation of water loss via skin
Mus musculus, miEAA, miRPathDB GO Biological process mature

microRNAs (2):
- mmu-miR-142a-5p
- mmu-miR-186-5p
